Organism: Macaca mulatta
Source: Gene Ontology annotations
Aspect: biological process
Evidence codes: IBA biological aspect of ancestor; IEA electronic annotation

Genes annotated directly (3):
- CSF2RB (colony stimulating factor 2 receptor subunit beta): involved in, IBA; IEA
- CSF2 (colony stimulating factor 2): involved in, IEA
- JAK2 (Janus kinase 2): involved in, IEA

Further genes annotated to more specific terms (80):
- IGF2 (insulin like growth factor 2)
- IL6 (interleukin 6)
- CCDC88B (coiled-coil domain containing 88B)
- IRS2 (insulin receptor substrate 2)
- COMMD3 (COMM domain containing 3)
- NMBR (neuromedin B receptor)
- CSF1 (colony stimulating factor 1)
- CD28 (CD28 molecule)
- IL21 (interleukin 21)
- HAVCR2 (hepatitis A virus cellular receptor 2)
- IL12A (interleukin 12A)
- FCRL3 (Fc receptor like 3)
- GPR183 (G protein-coupled receptor 183)
- ICOSLG (inducible T cell costimulator ligand)
- NCK1 (NCK adaptor protein 1)
- ZP3 (zona pellucida glycoprotein 3)
- IL2 (interleukin 2)
- TNFRSF13C (TNF receptor superfamily member 13C)
- NFATC2 (nuclear factor of activated T cells 2)
- CD40LG (CD40 ligand)
- ZP4 (zona pellucida glycoprotein 4)
- FGF10 (fibroblast growth factor 10)
- TYK2 (tyrosine kinase 2)
- IGF1 (insulin like growth factor 1)
- AGER (advanced glycosylation end-product specific receptor)
- EPHB2 (EPH receptor B2)
- CD320 (CD320 molecule)
- TNFSF4 (TNF superfamily member 4)
- TNFSF13B (TNF superfamily member 13b)
- RASAL3 (RAS protein activator like 3)
- PTPRC (protein tyrosine phosphatase receptor type C)
- TMIGD2 (transmembrane and immunoglobulin domain containing 2)
- TGFBR2 (transforming growth factor beta receptor 2)
- VAV3 (vav guanine nucleotide exchange factor 3)
- CD3E (CD3 epsilon subunit of T-cell receptor complex)
- SASH3 (SAM and SH3 domain containing 3)
- CCL5 (C-C motif chemokine ligand 5)
- IL1A (interleukin 1 alpha)
- CD38 (CD38 molecule)
- IGFBP2 (insulin like growth factor binding protein 2)
- IL12B (interleukin 12B)
- HHLA2 (HHLA2 member of B7 family)
- IL15 (interleukin 15)
- TLR9 (toll like receptor 9)
- NCK2 (NCK adaptor protein 2)
- NCKAP1L (NCK associated protein 1 like)
- IL2RA (interleukin 2 receptor subunit alpha)
- MAPK1 (mitogen-activated protein kinase 1)
- MAMU-E (major histocompatibility complex, class I, E)
- PYCARD (PYD and CARD domain containing)
- CD46 (CD46 molecule)
- CD74 (CD74 molecule)
- IL1B (interleukin 1 beta)
- NMB (neuromedin B)
- IL18 (interleukin 18)
- CD6 (CD6 molecule)
- MAPK3 (mitogen-activated protein kinase 3)
- BCL2 (BCL2 apoptosis regulator)
- CD209 (CD209 molecule)
- AIF1 (allograft inflammatory factor 1)
- SHH (sonic hedgehog signaling molecule)
- CD276 (CD276 molecule)
- LYN (LYN proto-oncogene, Src family tyrosine kinase)
- LEP (leptin)
- Q9BDM6
- PTPN22 (protein tyrosine phosphatase non-receptor type 22)
- IL6ST (interleukin 6 cytokine family signal transducer)
- IL12RB1 (interleukin 12 receptor subunit beta 1)
- CD1D (CD1d molecule)
- CCR2 (C-C motif chemokine receptor 2)
- ZNF335 (zinc finger protein 335)
- TRAF6 (TNF receptor associated factor 6)
- IL23A (interleukin 23 subunit alpha)
- FADD (Fas associated via death domain)
- VCAM1 (vascular cell adhesion molecule 1)
- ANXA1 (annexin A1)
- MAMU-DMA (major histocompatibility complex, class II, DM alpha)
- TNFSF9 (TNF superfamily member 9)
- CD81 (CD81 molecule)
- TFRC (transferrin receptor)

GO term: positive regulation of leukocyte proliferation
Any process that activates or increases the frequency, rate or extent of leukocyte proliferation.
Identifier: GO:0070665
Synonyms: up regulation of leukocyte proliferation; up-regulation of leukocyte proliferation; upregulation of leukocyte proliferation
Parent terms: is a positive regulation of cell population proliferation; is a regulation of leukocyte proliferation
Regulates: positively regulates leukocyte proliferation
Child terms with annotated genes: positive regulation of mononuclear cell proliferation (76); positive regulation of mast cell proliferation (1); positive regulation of osteoclast proliferation (2); positive regulation of macrophage proliferation (2)
